thiosulfate transmembrane transporter activity
Schizosaccharomyces pombe, Gene Ontology annotations

Enables the transfer of thiosulfate ions, HS2O3(1-), from one side of a membrane to the other.

Identifier: GO:0015117
Synonyms: thiosulphate transporter activity
Parent terms: is a sulfur compound transmembrane transporter activity
Aspect: molecular function
Evidence codes: ISO sequence orthology

Genes annotated directly (1):
- oac1 (anion transporter): enables, ISO
